FOXP3 (forkhead box P3)
Homo sapiens, ChEA3 tissue library, heart

Content: genes co-expressed with the factor in samples of this tissue

Co-expressed genes (300):
NACA4P, RPL23AP57, ATP6V1C2, RP11-290O12.1, CNTD1, POU5F1B, MTATP8P1, AC009245.3, DEGS2, TFAP2A, RSPH9, SH2D7, AP000568.2, CCDC74BP1, TTC22, B3GNT4, MMACHC, RP11-758I14.3, GS1-393G12.13, PABPC3, RP11-356M20.2, RSPO2, RP11-312J18.5, HPCA, CLDN10,
RNASEK-C17orf49, BRF2, RPS28, FSCN3, GS1-309P15.4, HOXA13, GTF2IRD1P1, CIMIP2A, RAD9A, CAPN12, GPR37L1, SLC19A1, P2RY11, P2RX5-TAX1BP3, SYCE1L, RP11-341N2.5, S100Z, RP11-350G24.2, RP11-468E2.2, DDTL, FOXQ1, RPL31P11, C1orf56, RPS19, PITX1,
GATC, CATSPERH, ATP12A, MED15P9, CMTM7, EIF5AL1, GCC1, RPL23AP61, HMGN1P38, ZBED2, EME1, CXCL14, RPL17-C18orf32, APOC1P1, SLC30A8, RPL37A, DLX5, FIMP1, CENATAC, RPL21P134, RPLP1, RPS14, CTD-2192J16.22, TBCA, EGFL8,
RPL23AP38, CLEC1B, CCDC152, RPL10AP6, RPS23, RPS27A, NKAIN4, HPGD, DOC2A, RPL23AP31, KLLN, PSMC1P10, B3GAT2, CRH, RP11-179A10.2, KMO, LDLRAD2, PDZD7, RPL12P13, ERN2, RP11-529J17.3, PFDN4, RPS2P7, RP5-928E24.4, PRICKLE4,
FAM133DP, DAQB-143M3.10, SNRPB2, EGFL6, CST4, RPL36A, GPR83, GRIN3B, CLDN22, NUDT17, RP11-112J1.1, CLUL1, NEUROD1, SNRPF, SNX22, CABP7, RP1-296G17.3, RP1-292B18.1, CENPW, AMZ2P1, TXNDC17, GPR87, RNF39, RPL34, RPL38,
RP11-367E12.4, PRAC1, PLD4, XAGE2, NAP1L1P3, DMRT1, DEFA6, RP11-561B11.2, EIF2S2P3, GGACT, C5orf63, PROSER2, GSTA3, RPS2P55, PDGFA, HMGB1P5, CTB-96E2.2, RP1-190J20.2, RPS3, EPSTI1, TRMT112, RPA3, S100A14, RP11-804M7.1, CASKIN1,
RPS26, PTRHD1, BEX5, LRRC75A, XCL1, SPAG8, XXBAC-BCX105D18.9, SYCP3, UNC93A, NR1I3, AL928654.7, TVP23A, SST, NECTIN4, ZNF428, RPL31, RPL35A, RPL37, SEM1, PPT2-EGFL8, TMEM92, OXGR1, SNRPG, CAMLG, COMMD6,
GATA3, IL18BP, NEUROD2, NSUN5P2, DPPA3, RP11-38O23.4, RP11-435I10.4, TMEM229A, NSA2, NUCKS1P1, PCDHA5, CTSE, CCN6, TOMM20L, DPP10, TREH, GLCCI1, BRD7P2, TMA7, RBIS, DMRTA2, AGBL5, ARSG, CETN3, MCMDC2,
TMEM79, RPL41, NOG, GPR62, RPS6P12, EIF2S2, HOXD11, POLR2E, SPATS2L, ECEL1P2, MAGEA3, TNIP3, UPF3AP2, RPS6P22, FGF23, PCMTD1P7, AJAP1, CNIH4, ZNF736P9Y, PAICSP7, HOXD13, LENG9, SUPT3H, SDR16C5, PHYKPL,
DLX3, CTD-2062F14.2, DLX6, TMA16, C1D, BOLA2, PCDH11Y, RPSAP48, CLVS1, SNX6P1, FRG1DP, PRSS16, TMEM200B, HSH2D, RPL27A, RP11-315D16.2, PHLDA2, PCMTD1P2, TFPI2, AC010733.5, SPDYA, EEF1A1P25, CCNI2, SERP1, KCNK12,
RP4-583P15.15, PTCD1, TOMM7, SLC6A15, SLC4A5, SRP14, RASSF6, AICDA, RP11-49K24.6, NLRP8, RPS27L, CD72, SMCO3, PCDHA12, SETD6, GABRG2, RPS21, RPL13AP17, TSEN34, SNRNP27, GSTA2, LSM8, NODAL, RP11-366M4.1, POMP,
AARD, CTC-479C5.12, RP11-1099M24.7, TPM4P1, NSUN5, PLAC8, FGF20, CALY, PET100, CALML4, TNFSF15, METTL5, PAGE4, MIF4GD, AC133965.1, DRC12, LYPD4, BLOC1S4, RPS13P2, ARG2, RUMY4, RPL31P63, UBA52, AP4M1, TOMM22
